Organism: Homo sapiens
Source: Harmonizome dataset DisGeNET Gene-Phenotype Associations
Set type: phenotype
Association: gene-phenotype associations curated from genetic association studies
Measurement: genetic association by data aggregation from genome-wide association and other genetic association studies

Genes (12):
CCL2, TFAP2A, EN2, VSX1, CDH23, RPS19, ARHGEF18, OVOL2, ARL13B, OTX2, PAX2, TMEM98

Gene list: Retinal Defect
Link: https://www.disgenet.org/browser/0/1/0/C0154823
